# alpha-farnesene synthase activity

Organism: Arabidopsis thaliana
Source: Gene Ontology annotations
Aspect: molecular function
Evidence codes: IDA direct assay; IEA electronic annotation; IMP mutant phenotype

Catalysis of the reaction: (2E,6E)-farnesyl diphosphate = (3E,6E)-alpha-farnesene + diphosphate.

Genes annotated directly (1):
- TPS03 (terpene synthase 03): enables, IMP PMID:20463089; IEA

Shown not to apply (1):
- TPS02 (terpene synthase 02): enables, IDA PMID:20463089

Identifier: GO:0052578
Synonyms: (E,E)-alpha-farnesene synthase activity
Parent terms: is a sesquiterpene synthase activity
